Organism: Homo sapiens
Source: Harmonizome dataset BioGPS Human Cell Type and Tissue Gene Expression Profiles
Set type: cell type or tissue
Association: gene-cell type or tissue associations by differential expression of gene across cell types and tissues
Measurement: gene expression by microarray

High expression (1638):
ITGA2B, ACSS1, HPGDS, ALG1, ERG, IGLL1, PHF23, MYO15B, CDCA7, ALKBH2, NRIP1, SUCNR1, CPA3, WDR41, NRM, CRYBB3, NUP98, EREG, RBFA, ZNF135, ATP6V0A2, ZNHIT6, TOMM40L, RIOK1, MAFK,
NPR3, CENPU, SPPL2B, YIF1B, ACTR8, URB2, JKAMP, DPPA4, CPSF3, KCNE5, TGFBRAP1, SLC39A3, CLEC11A, NOL8, CHTF18, VPREB1, ACCS, PDZD8, CD40LG, ZNF202, NVL, L3HYPDH, RBM14, PIGN, PIGY,
ANGPT1, ZZZ3, NPHP4, MRPL1, UQCC2, TMCO6, ACP6, CDK6, THOC6, PPM1D, SAMD13, HSH2D, MYB, CEP83, FAM30A, QTGAL, ZNF133, TARBP1, TP53RK, RUNX1, TOPBP1, FAN1, DUS3L, BRAT1, THUMPD3,
ZNF33B, KIT, DPF2, CTNNBL1, ERLIN1, CPT1A, DNAJC21, POMT2, NARS2, JARID2, CPSF7, SAXO6, EEFSEC, PEX26, NASP, MESD, VPS13D, TOE1, TM7SF3, PRORP, ZBTB35, RPL7L1, LSM7, FLT3, CCDC14,
RBM12, PHF5A, ZNF84, HACD1, TSN, CNKSR3, EXOC6, MRPL45, PCGF6, ANKRD27, SLC25A36, ZNF3, REST, CEP70, TELO2, WDR46, BAG5, TBCE, COMMD7, RTL10, CHD1L, U2SURP, JAGN1, SRSF7, MGST2,
MTF2, OSGEP, TBC1D15, TMEM126A, NUP133, LYSET, GALNT1, SMG8, DNAAF2, DENR, NOLC1, TMEM164, ZNF117, PML, DDX3Y, ATF6B, MAGOH, PHF10, MYBBP1A, INTS8, ACAD9, ZNF22, TRMT10C, HCG4, UNG,
FANCL, FHIP2A, RTF1, DHX40, MRPS31, ETV6, ZNF45, HNRNPH3, CDKN2AIP, ZMYM4, RNF138, GTPBP8, HMGXB4, TAB1, USP21, DNM1L, NOP14, NIFK, NSMAF, LYPLA2, MTR, CHAMP1, CFAP20, YLPM1, CPSF6,
UPF2, NMRAL1, P2RX1, EXTL2, NACA, ATXN7L3B, UHRF2, RBBP6, HINT1, TWNK, CSTF1, ESF1, U2AF1, CDC7, ARL14EP, DUT, NEDD4, VANGL1, GLA, RIF1, RNF24, TFAM, CSTF2T, ZBED3, METTL1,
CWC27, FCER1A, PRTN3, CTSG, CRHBP, RRP9, STAT5A, BAHCC1, RFC5, PF4, CRYBB2, LEO1, NSUN6, PLA2G4A, ZMYND19, ELANE, FUT4, CBFA2T3, AZU1, UPF3B, TAF5L, CD34, METTL13, RNASE3, DHX35,
PPRC1, MPO, MPL, NCBP3, SLC35B2, CYTL1, SMIM3, PTGER2, ALS2, NPM3, ZNF18, S100PBP, HDC, CREB3L4, NTPCR, MS4A3, RAB37, HPS4, PROM1, PSTPIP2, ONECUT1, ANAPC1, CTDSPL2, DTYMK, FOSB,
LRBA, POLR1C, FIGNL1, BLTP2, DCAF7, RUFY1, HACL1, GALNT7, EXOSC2, NOS2, IRAK1BP1, VKORC1L1, ALDH18A1, PLPPR3, TIPRL, COA7, MIEF1, ORC6, NUCKS1, GAR1, CNOT10, RSL1D1, WDR83OS, EHMT2, GATA2,
ING2, COG5, IGHMBP2, PCLAF, HNRNPLL, BARD1, UMPS, SF3A3, DKC1, SHQ1, EFL1, RP9, LMO2, KNOP1, SSU72, PNN, NUCB2, C1orf52, ANKLE2, RBM10, EIF2B5, E2F3, EED, RFWD3, RACK1,
TIMM50, BMS1, NOL11, PMS2P5, NUP85, IQGAP2, FBXO45, MBD4, PPIL3, MAT2A, KHDRBS1, DHX9, HMGB1, CNRIP1, WDR59, PES1, NMI, SPIN1, PHIP, TBC1D5, GPSM1, PTDSS1, SLTM, ZNF317, ADPRS,
ABCF1, ZMYND8, OGFOD2, SETD4, ZNF184, EDC4, MRPL14, FAM156A, PRPF19, EIF3A, ARHGAP15, SYNGR1, PPIP5K2, MIGA2, NNT, ALG6, MPHOSPH9, ELAC2, CEBPZ, ZC3H8, PPA2, TRH, KANSL2, HNRNPD, INTS13,
ZNF221, TRMT1, SLC35B4, UTP23, TFB2M, DDX27, TMEM106A, SRSF10, HNRNPR, RPS21, KCTD15, ZNF512, KEAP1, SRSF1, FN3KRP, UBE2E1, NUP107, SNUPN, STT3B, TAMM41, POGLUT1, DFFB, EIF4ENIF1, OBI1, MGRN1,
PARL, ZC3H13, DNA2, RCCD1, TAF1C, QARS, SERPINB1, PLXND1, EGFL7, ZNF622, YRDC, DLEU1, WASHC5, HNRNPA0, NAT10, POLD3, SMARCC1, SS18L2, LYPLA2P1, YTHDF2, SLC40A1, DCTPP1, TOP2B, REV1, POLE3,
SNRNP35, USP1, HNRNPU, NUDT1, DKFZP586I1420, SRSF3, ZNF408, TGIF2, VTA1, RPP40, MCM3, MPHOSPH6, DDX46, CEP131, ATP23, MYC, CTDSPL, ZRANB2, AP3M1, GINS1, RXYLT1, PHACTR4, RRN3, CLK2, LMNB1,
DNTT, MCM9, MRPS10, NUP54, ACTL6A, PTMA, PUM3, GPX7, WARS2, UHRF1, QRSL1, DNMT3B, TFEC, SRBD1, HDDC3, EAF2, MTRF1, CLC, GFI1B, COCH, PRG2, POLE2, GPATCH3, CAD, DHX58,
POLA1, ZBTB5, SOX4, DNAJC9, GMEB1, GATA1, LDB1, SELP, CDCA7L, B3GNT2, ADAMTS3, CMSS1, FCHSD2, ERI2, TGS1, CCNE1, ZCCHC7, MLLT3, KATNBL1, TRIM24, PLCXD1, AP4B1, RNASE2, RIOX1, DROSHA,
FXN, CEP76, PTDSS2, HNRNPM, FAM234A, PRR3, PGS1, CYP20A1, TNFSF4, ORC4, TPRKB, SARS2, EXOSC8, RITA1, SLC15A2, TTLL12, FANCC, MTHFD1, SYNCRIP, SLC31A1, MRM1, CASP6, ME3, ALKBH3, NT5M,
ADAT2, QTRT1, INTS10, MIS18A, ZNF429, UTP4, WEE1, H2AZ2, PMPCB, PDS5A, PTER, TMEM53, GNA15, EIF3D, COQ8A, ATP5MC2, BCLAF1, UTP14C, ANAPC5, POU2F1, SLC35A4, SEPHS1, RBBP8, NOA1, PDCD2,
RTN4IP1, NAA16, DTL, SOX12, TAF5, PSMD7, RPL22, UFC1, WDR5, ILF3, ASNSD1, DGLUCY, ATR, C1orf174, ARHGEF6, SNX5, SLC39A10, MFSD1, SENP5, PDCD6, LSM5, SMARCD2, NHEJ1, CAND1, CXXC1,
MAFG, YTHDF1, IRAK3, THEM4, UBE2J2, PRR14L, PARP4, NKTR, TADA1, MACROH2A1, FBXL6, GPN1, SRP72, WDR70, PROK2, MSH6, LSG1, EIF2B1, PBDC1, SLF2, PIGF, NUDT15, TUBGCP3, NUP43, SMC3,
GUSB, CARD19, RHOT2, NUFIP1, MRPL9, MCM2, SCO1, SLC24A1, ANKRD50, EP400, TIAL1, HBS1L, PRPF3, RWDD3, LOC100127972, MRPS28, UBE2R2, COPS7B, ZNF813, SETD1A, ATG16L2, UBE2I, TRIM27, RTEL1, KIFC1,
CMTM7, RPUSD3, PRP4K, MIS12, INTS5, DHX15, TYMS, CGREF1, FAM219B, RBIS, KRR1, TTK, DHRS4, PPIH, CC2D2B, KIFC3, PPP2R2D, AMMECR1, NSMCE1, SNIP1, CHEK1, LRPPRC, SEC23IP, MGA, EIF4A1,
LIMS1, TARBP2, NOB1, KPNA1, ZBED5, TMX1, BRI3BP, DUX1, RBM25, NOC3L, PMS2P2, WDR75, USP14, CNOT7, ZCCHC8, FUBP1, RPL12, TRMT13, EVA1B, MRPL38, BANF1, ILF2, PUS1, CBLL1, STT3A,
ZNF654, RCOR1, NEMP1, PFAS, NUCLEOLIN, OMA1, NGLY1, ZNF500, COQ2, TYW2, ZNF74, GABPB1, EBPL, DNAJC11, POLG2, RPL28, DMAP1, ING3, FES, DDX1, SDF2, FAM111A, AMD1, MS4A2, PPWD1,
SYNE3, MAN2A2, LDAH, RTTN, DCUN1D5, NAA15, DDX42, UTP20, GCDH, RECQL4, CCDC12, LYAR, SNRPF, BCL11A, PWP2, WRN, SMARCAD1, FPGS, FANCG, MINPP1, HOXA10, SPTA1, GTF2H4, HOXA5, B9D2,
KLF1, LMNB2, ACSM3, SLC27A5, CARD9, CARD8, NLRP3, BOLA1, COQ6, HBD, SIRAL2, POLQ, TAL1, SLC25A15, ADPRM, INTS9, LAIR1, SLC8A1, FEN1, CKAP2, SLC37A1, MRTO4, SLC35D1, LCN1, PALB2,
ZBED4, ATP5MC1, NIT2, KDM5D, HTT, GMNN, FHIP1B, TIMM21, SMAD1, KIN, SNRPD3, ZNF593, TOP1, SPTLC2, FUNDC2, MTHFSD, CCNB1IP1, TM2D2, TIMELESS, KRCC1, FBXO11, HDHD2, SAYSD1, PRMT5, PIKFYVE,
SSTR5, THOC7, LYL1, ADNP2, CCDC59, B3GNT5, MGAT2, ARL16, COMMD3, GMFG, MED20, HCFC1, PSMC6, PFDN6, ENGASE, C8orf76, ZNF595, SAAL1, TMEM43, C14orf119, MAP3K4, ANKRD49, LOC100129361, CTR9, COPS5,
PGM2, HPF1, RBM5, HSPA14, RASSF1, IFT25, ZNF562, TRMT11, ABCC1, DTNBP1, CDC23, PPP1R14B, BABAM2, MTFR2, TIMMDC1, UBAP2, FAM13B, IPO9, SOS1, TBP, ZNF134, SNRPD1, MLH1, PDE7A, UBE2G2,
EIPR1, FAM32A, ZNF395, NMD3, UBFD1, ASXL1, RYR3, USP10, SNRPA, ATF2, SART1, GUCY1A1, POM121L2, THAP12, SRSF11, PRPF38B, DDX18, MRPL10, VWA8, ADSL, FARS2, SSBP2, MYCN, BANP, PSMA6,
TACC3, RYBP, GNL2, CAT, NCAPD2, ZNF343, NUP205, ANKMY2, GOLGB1, AQR, MTREX, BOD1L1, ENOSF1, CTCF, SF1, FASTKD1, LAGE3, FAM117A, WAPL, LRFN4, WDR3, TXNDC9, ZKSCAN5, SARNP, IMPDH2,
CCT5, STAG2, PXMP2, VCPKMT, ZNF692, ASH2L, SRRT, AGPS, CCDC47, LTN1, PANK2, SLC39A8, FAAP100, DDAH2, E2F4, PPOX, NAA35, SEH1L, PCYOX1L, TMSB15B, MED9, PPP6R1, YY1, VPS35L, UBP1,
PXK, METTL17, SFT2D1, SAFB, TRIM33, MRPS18B, VPS26A, RMI1, MRPS33, UBA7, SUMO3, RAD50, MMS19, RPS14, TUG1, DUSP10, MCM6, MTDH, DDX52, IRF5, HPDL, VAPA, NOL9, FIRRM, USP48,
VPS37B, TRMT61B, RAP1B, SFPQ, CHAF1A, RASGRP2, PAG1, CDCA5, ACBD6, XRN2, PLAC8, NUP153, RNF19A, METTL3, AGO3, IL1B, KCNN4, PLPBP, SET, RALBP1, DGCR6L, FBXO33, TENT4A, MALSU1, ZWINT,
AGGF1, DNAJC19, C1QTNF4, PWP1, FERMT3, VPS54, TMEM69, MCM5, HS2ST1, PPBP, USP9Y, PPAT, CTSW, AMH, PLXNC1, KIF15, HMGA2, TFR2, NOC4L, WDR54, NCKAP1L, CA1, SACK1D, MCM10, AGK,
DEPDC1, ARID4A, SOCS2, SUOX, DPAGT1, DDX51, ABCC4, RIOK2, RBM18, SHCBP1, BUB1B, MED13L, BLVRA, PTGS1, HACD4, ATXN7, KCNH2, OFD1, AK2, HNRNPDL, TMPO, UTP18, SLC33A1, LEMD3, H4C5,
RRP36, CELF2, GUCD1, ZNF146, POLD1, NFATC1, COQ4, XRN1, TCF4, NUP62, ETS2, GTF2H1, REXO2, GPN2, DRICH1, CYP2F1, APEX1, DEPDC5, NFKBIZ, SUPT16H, IRF8, SART3, RBM28, TIMM10B, INPPL1,
COMMD1, NSUN2, MUS81, ACAD8, ITPA, PPP1R3D, ZW10, PRPS1, PRDM16, UCKL1, THRAP3, MLXIP, BLM, TRIM56, ZNF430, GTPBP2, CTPS1, RRP1B, SLC5A6, EPSTI1, INIP, CRNKL1, FARSA, MTIF3, RAI1,
URB1, PMS1, POLR2G, TTC27, LHX5, TAF2, ARFGEF1, MTIF2, HMGN3, KNTC1, RPL4, SLC7A1, PARP1, TTC31, ABRAXAS2, PITX3, PIEZO1, HTRA2, PUS7, PSMA1, ICE1, CDK19, GNPAT, UBR7, PRY,
ICAM4, EMC1, CEP57, STK11, ALDH16A1, KHSRP, BAZ1A, DUS1L, OPRK1, ABHD16A, FAM78A, MRPL48, PPM1F, ZC3HAV1, LUC7L3, POLR2B, EEF1E1, TTC4, RARS1, HBQ1, VRK1, CATSPERB, H4C13, RBM8A, ZMAT2,
DACH1, TPP2, PRKDC, INSL6, CCT6A, CHKB, XPO1, NUDT5, SMC4, LARP7, TCERG1, TFDP1, RPL3, CCNE2, MRPL37, CDC25A, KYAT1, RUNX1-IT1, TARDBP, SETD6, WDR12, PLAGL1, KPNB1, RBM15, TRAF7,
BOP1, TDG, ZFYVE1, UBXN4, PKN2, IFI27L1, PSMB7, PRPF40A, PAPOLG, SRM, RRM1, NFATC2IP, TIA1, GCA, CENPF, MRPS27, EIF3H, GPSM2, AGO2, WRAP53, FBXO42, LAMTOR2, ICE2, SCAF4, CNOT8,
MED12, MCCC2, NREP, FOXJ3, DEK, SMIM8, MRPS23, SLC33A2, PIK3C3, NCAPH, ACSL5, CLDN6, CCNL1, GSDMD, HAUS7, KIF23, MTERF3, WASHC4, SNF8, CHD9, MED6, CENPT, SSB, KDM2B, RNF40,
ADNP, XK, POLR2H, SSBP4, USO1, HNRNPAB, ZC3H4, RASA4, POLR3E, TOMM20, RNF8, PTCD3, UBXN8, KCNJ12, REC8, RBMX, TRMT1L, FBL, OR11A1, FLAD1, NUSAP1, GPR31, GUCY1B2, ITSN2, SPDL1,
FER1L4, KRABD4, FECH, CCDC51, PCDHA3, PPP2R3B, PPBPP2, PATZ1, LIG1, PNISR, SMG9, PLCB3, ATIC, PLCB2, ORC1, CCDC15, PDSS1, TEX14, PRIM1, SFI1, CSF3R, AHSP, VPREB3, RNASE6, CCT6B,
DRAM1, SPINK2, LOC81691, CDC6, TRMT2B, COIL, SLC27A2, ACY3, PYCARD, LOC283683, WDR76, HHEX, CENPV, SSH3, GPR63, DPH2, SRF, HLX, TBC1D23, COG3, VPS16, THBS3, CBX3, ADGRE2, CUL4A,
ADAT1, DNAJC17, NUP37, DDX41, NLE1, DLGAP5, BZW2, DAPK1, MAZ, TRA2B, PUM2, MRPS14, CSF2RB, SRRM2, CHUK, GPBP1, GGH, SUZ12, DSCC1, SNRPB2, ZPR1, HNRNPF, UVRAG, OR6A2, ELF1,
DNPH1, CFHR5, HMGN1, RUSF1, TAOK3, MCAT, MAK, MAK16, LSM2, NCOA6, PSORS1C2, RPN2, DIMT1, GLP2R, RAD54L, SLC19A1, KDM5A, DCAF10, POLR3K, RSRC1, APIP, LOC100506571, ILKAP, NAIP, RPS6KB1,
PRPF4, CERS5, RNPS1, PABPN1, STAMBP, PDPK1, KLHL1, AREG, KIF18B, GPT, CREG1, RPL13A, ZNF136, KLHDC4, H4C3, HNRNPK, UBE2J1, NPM1, UROD, MED17, NGDN, PPIG, BTAF1, ARSB, PPP1R8,
NOPCHAP1, LMTK2, ACTMAP, PCCB, BCS1L, LGTN, SLC25A10, CLUH, CD84, REXO4, SERTAD2, ZNF232, MRPL47, ZFP36L2, CYREN, FKBP5, S1PR4, IQCB1, AP3D1, RPL31, NUP210, PTRH2, ANP32E, RPA1, POT1,
SMC5, SLC38A5, PAICS, ABCF2, CEP192, HDGF, TMEM109, CLDN16, POP7, SCAF8, MRPL16, CDK8, SSRP1, RPL34, PIDD1, USP4, SF3B1, SNTB1, ITGAE, ITGB3BP, ARL6IP4, MTPAP, ADD2, NAA50, RAB32,
MEST, MAPK14, MED24, BACC1, TP53BP1, TTC14, SCYL3, RFC4, PHF8, LGALS9, RPL10, KIF14, MFNG, HNRNPA3, SAFB2, TIMM10, MCCC1, GPANK1, KIF4A, CPSF1, MPP1, SMNDC1, COG4, MSH2, ISCA2,
TMEM186, SNRPB, NFU1, BRD3, VPS41, OPN3, COA4, CENPA, UBE4A, DHX38, MAPKAPK3, MCM4, VPS25, NFRKB, PMS2P1, MRPL15, PTBP1, ALG8, STARD8, CRADD, HMGB3, CDT1, TROAP, SKP2, ELAVL1,
PSMD9, OGT, AMT, RCL1, INPP5B, BRD9, ALG5, GTF3C2, ZBTB14, H3C2, TPR, BABAM1, PSMA7, TTTY2, POGLUT2, POU5F1P3, SPAG7, LTBP1, PTPN7, HOXA2, STK26, MIOS, INSRR, SAMM50, MAPK1IP1L,
PSMB1, IRAK1, RPS12, PSME3IP1, INTS15, ZDHHC8, RHAG, EWSR1, MLEC, TMEM120B, HTR1A, ALX4, SPOUT1, PASK, HAT1, CDK9, FOXB1, NTHL1, NEUROG3, EBLN2, ALAD, USP34, ZNF606, BMP2K, IPO7,
PLK4, ARMC8, MRPS2, EIF3L, RAB38, FRG1, LOC440434, BANK1, FANCI, AP1G2, ABCB7, GEMIN4, PDS5B, MED31, PRDX3, NSUN3, ADISSP, CHTOP, MFSD12, AIMP1, GGCX, MARCHF7, STAT5B, TREX2, MRPL27,
NAALADL1, DNAJC16, ELOVL6, ATAD1, ITFG2, RPIA, CCNJ, ERCC3, RTP4, DCAF13, ALKBH5, RRN3P1, SATB1, NSD2, PRC1, CDCA4, TAF4, MYO5C, PNKD, RPS24, NCR3, SLC29A1, RAD51AP1, DDX10, EZH2,
BTK, ADA, NADSYN1, PRSS2, GALK1, ABHD17B, RFC3, TBXAS1, NFE2, NMU, FAM89A, LILRA6, TLR2, BLNK, SMC2, SFT2D2, SETMAR, STAP1, LILRA2, CENPM, HMMR, GDAP1, NDC1, TCOF1, SYTL1,
ACYP1, LIG3, MZF1, P2RX3, DNAJC8, ERMP1, EMC8, VPS33B, RSRC2, CDKN2B, CAVIN2, AP5M1, ZNF274, RFC1, LAS1L, ACD, GPATCH2, PDCD5, PARVB, TRANK1, PABPC4, CD69, STX7, CYBC1, AMPD2,
GNPTAB, GAS8-AS1, WNT3, CHAF1B, CDH20, EBAG9, DPY19L2P2, KRT16, TMEM161A, EXOSC10, OXSR1, NEIL3, MEN1, MTNAP1, STK38L, SUMF1, DAP3, NOL7, ACOX3, UBXN7, DHFR, DHX29, CERK, XPOT, TIMM9,
TRAIP, HM13, RARS2, ITGA4, HSPBAP1, VAMP8, ANKRD28, ZNF559, RCOR3, GPR32, PDCD1LG2, CNTLN, PAN2, ABCB10, MNDA, RPS23, CLINT1, RDH14, HAUS3, XPO5, PRELID3A, B4GALT6, DYRK1A, RPS15A, DDX21,
CCDC50, NAPRT, AGPAT5, TRIM14, TNNI3K, SPEN, ATP13A1, GATAD2A, H2BC17, DNAJC15, KLHL20, ZC3H15, XCR1, RPA4, ZNF16, SKAP2, ZBTB43, CHST12, RUBCNL, GOLGA8H, ANXA13, COPS3, KIF25, PAK2, MRPL53,
PCGF3, CDKL2, GRPEL1, ZNF8, HLTF, CDK2, FUS, RCC1, ERMARD, PTPRE, MRM2, HELLS, H3C7

Gene list: CD34+
